Organism: Homo sapiens
Source: miEAA, miRPathDB GO Biological process mature

microRNAs (1):
- hsa-miR-16-5p

microRNA set: transcription by RNA polymerase III
